GW876731
Homo sapiens, Probes & Drugs

Targets (5):
- PIK3CD (phosphatidylinositol-4,5-bisphosphate 3-kinase catalytic subunit delta): inhibitor; biochemical pActivity 6.8
- PRKD1 (protein kinase D1): inhibitor; biochemical pActivity 7.03
- PRKD2 (protein kinase D2): inhibitor; biochemical pActivity 7.57
- PRKD3 (protein kinase D3): inhibitor; biochemical pActivity 7.48
- TGFBR1 (transforming growth factor beta receptor 1): biochemical pActivity 5.26; cellular pActivity 6.16
